# histone H4 methyltransferase activity

Organism: Sus scrofa
Source: Gene Ontology annotations
Aspect: molecular function
Evidence codes: IEA electronic annotation

Catalysis of the reaction: Catalysis of the reaction: S-adenosyl-L-methionine + a histone H4 = S-adenosyl-L-homocysteine + a methylated histone H4. Histone methylation generally occurs on either an arginine or a lysine residue.

Genes annotated directly (2):
- SMYD3 (SET and MYND domain containing 3): enables, IEA
- PRMT7 (protein arginine methyltransferase 7): enables, IEA

Further genes annotated to more specific terms (11):
HEMK2, KMT5A, KMT5B, KMT5C, PRDM6, PRMT3, PRMT5, PRMT6, SETD4, SMYD5, TP53BP1

Identifier: GO:0140939
Synonyms: histone H4 methylase activity; histone H4 methylation
Parent terms: is a histone methyltransferase activity
Child terms with annotated genes: histone H4K20 methyltransferase activity (7); histone H4R3 methyltransferase activity (4); histone H4K12 methyltransferase activity (1)
